# PMC3235907__F1

Organism: Homo sapiens
Source: Harmonizome dataset PFOCR Pathway Figure Associations 2024
Set type: pathway
Association: protein-pathway associations extracted from figures in published literature
Measurement: association by literature curation

Clopidogrel activation and platelet aggregation pathways (Pathway Figure Optical Character Recognition, )

Genes (7):
- ADCY3 (adenylate cyclase 3)
- CYP1A2 (cytochrome P450 family 1 subfamily A member 2)
- CYP3A4 (cytochrome P450 family 3 subfamily A member 4)
- F2 (coagulation factor II, thrombin)
- F2R (coagulation factor II thrombin receptor)
- TBXAS1 (thromboxane A synthase 1)
- VWF (von Willebrand factor)

Study: PMC3235907
Link: https://pfocr.wikipathways.org/figures/PMC3235907__F1.html
